Set: Bell Palsy
Species: Homo sapiens
Database: Enrichr library DisGeNET
Set type: genes associated with a disease
Resource: https://www.disgenet.org

Genes (91):
ACADS, ACTA1, ADA2, ADSS1, AGRN, AMER1, ANKH, ANO5, ASAH1, BAG3, BIN1, CHCHD10, CHD7, CHKB, CHRNA1, CHRNB1, CHRND, CHRNE, CLCF1, CLCN7, COL12A1, COL6A1, COL6A2, COL6A3, CRLF1,
DCTN1, DES, DMPK, DNA2, DNM2, DOK7, FKRP, FRG1, GAN, GFPT1, GJA1, GJC2, GSTK1, HOXB1, HPGDS, KLHL40, KY, LAMA2, LARGE1, LMOD3, LRP4, LRP5, MEGF10, MGME1, MTM1,
MTMR2, MUSK, MYH7, MYMK, MYPN, NARS2, NEB, PABPN1, PLXND1, POLG, POLG2, POMT1, POMT2, PTDSS1, PYROXD1, REV3L, RYR1, SALL4, SELENON, SEMA3E, SH3TC2, SLC18A3, SLC25A4, SLC52A2, SLC52A3,
SLC5A7, SLCO6A1, SMCHD1, SNX10, SOST, SPEG, SQSTM1, TCIRG1, TK2, TPM2, TPM3, TRIM32, TRPV4, TTN, TUBB6, UBA1
